GO term: positive regulation of toll-like receptor 8 signaling pathway
Species: Rattus norvegicus
Database: Gene Ontology annotations
Description: Any process that activates or increases the frequency, rate, or extent of toll-like receptor 8 signaling pathway.
Identifier: GO:0034161
Synonyms: positive regulation of TLR8 signaling pathway; positive regulation of toll-like receptor 8 signalling pathway
Parent terms: is a regulation of toll-like receptor 8 signaling pathway; is a positive regulation of pattern recognition receptor signaling pathway; is a positive regulation of intracellular signal transduction
Regulates: positively regulates toll-like receptor 8 signaling pathway
Aspect: biological process
Evidence codes: IEA electronic annotation; ISO sequence orthology; ISS sequence or structural similarity

Genes annotated directly (3):
- Ddx3x (DEAD-box helicase 3, X-linked): involved in, ISO
- Slc15a4 (solute carrier family 15 member 4): involved in, ISS; ISO
- Tasl (TLR adaptor interacting with endolysosomal SLC15A4): involved in, IEA; ISO
